cellular response to glucose starvation
Mus musculus, Gene Ontology annotations

Any process that results in a change in state or activity of a cell (in terms of movement, secretion, enzyme production, gene expression, etc.) as a result of deprivation of glucose.

Identifier: GO:0042149
Parent terms: is a cellular response to starvation
Aspect: biological process
Evidence codes: IBA biological aspect of ancestor; IDA direct assay; IEA electronic annotation; IMP mutant phenotype; ISO sequence orthology; ISS sequence or structural similarity

Genes annotated directly (29):
- Aldoa (aldolase A, fructose-bisphosphate): involved in, IMP PMID:28723898
- Becn1 (beclin 1, autophagy related): involved in, IDA PMID:23332761
- Eif2ak3 (eukaryotic translation initiation factor 2 alpha kinase 3): involved in, IMP PMID:22915762; ISO
- Axin1 (axin 1): involved in, IDA PMID:24093678; IDA PMID:25002183
- Cpeb4 (cytoplasmic polyadenylation element binding protein 4): involved in, ISS; ISO
- Prkaa1 (protein kinase, AMP-activated, alpha 1 catalytic subunit): acts upstream of or within, ISO | involved in, IDA PMID:21258367; IDA PMID:34077757; IDA PMID:39695235; IBA; 2 more
- Prkaa2 (protein kinase, AMP-activated, alpha 2 catalytic subunit): acts upstream of or within, ISO | involved in, IDA PMID:21258367; IDA PMID:23332761; IDA PMID:34077757; IDA PMID:39695235; 3 more
- Bcl2 (B cell leukemia/lymphoma 2): acts upstream of or within, IDA PMID:7595537
- Trp53 (transformation related protein 53): acts upstream of or within, ISO | involved in, ISO
- Hnrnpa1 (heterogeneous nuclear ribonucleoprotein A1): involved in, IEA
- Chka (choline kinase alpha): involved in, ISO; ISS
- Slc7a5 (solute carrier family 7 (cationic amino acid transporter, y+ system), member 5): involved in, IEA
- Bhlha15 (basic helix-loop-helix family, member a15): involved in, IDA PMID:17612490
- Atg14 (autophagy related 14): involved in, IDA PMID:23332761
- Zc3h12a (zinc finger CCCH type containing 12A): involved in, IDA PMID:21971051
- Psenen (presenilin enhancer gamma secretase subunit): involved in, IDA PMID:35197629
- Nfe2l2 (nuclear factor, erythroid derived 2, like 2): involved in, IMP PMID:14978030
- Pik3r4 (phosphoinositide-3-kinase regulatory subunit 4): involved in, IDA PMID:23332761
- Stk11 (serine/threonine kinase 11): involved in, IDA PMID:24093678; IDA PMID:25002183
- Kptn (kaptin): involved in, ISS; ISO
- Sirt1 (sirtuin 1): involved in, IDA PMID:39695235; IEA; ISO
- Slc2a1 (solute carrier family 2 (facilitated glucose transporter), member 1): acts upstream of or within, IDA PMID:11259273
- Nuak2 (NUAK family, SNF1-like kinase, 2): involved in, ISS; IBA; ISO; IEA
- Upp1 (uridine phosphorylase 1): involved in, IEA
- Higd1a (HIG1 domain family, member 1A): acts upstream of or within, IDA PMID:16815968; IMP PMID:25683712
- Pik3c3 (phosphatidylinositol 3-kinase catalytic subunit type 3): involved in, IDA PMID:23332761
- Pick1 (protein interacting with C kinase 1): involved in, ISS; ISO
- Tulp3 (TUB like protein 3): involved in, IDA PMID:39695235
- Xbp1 (X-box binding protein 1): involved in, IDA PMID:17612490

Genes annotated directly: involved in, IEA; ISO (14):
Asns, Atf4, Foxo3, Hspa5, Mybbp1a, Rrp8, Sesn1, Sesn2, Sesn3, Sh3glb1, Suv39h1, Tbl2, Ywhag, Ywhaz

Genes annotated directly: involved in, IBA (4):
Prkag2, 4921509C19Rik, Prkag1, Prkag3

Genes annotated directly: involved in, ISO (4):
Ifi207, Mtmr3, Pmaip1, Gck

Genes annotated directly: involved in, ISS; IEA; ISO (6):
Itfg2, Kat5, Kics2, Plin2, Plin3, Szt2
